Set: m1 part of paranigral nucleus
Species: Mus musculus
Database: Enrichr library Allen Brain Atlas
Set type: genes expressed above or below the brain average in a brain structure
Resource: http://www.brain-map.org/

Up-regulated or higher (301):
Grtp1, Grn, Tspan6, C14ORF93, Hspa13, Dner, Slc6a13, Sh2d7, Ephb4, Sncg, Col11a1, Bloc1s3, Lum, Parm1, Arrdc2, Carmil3, Kcnd3, Dlk1, Hgd, Shcbp1, Nfya, Colec12, Adh4, Cd93, Exosc10,
Rsad2, Nmral1, Ugt1a1, Cldn5, Tnn, Dpyd, P2rx3, Cubn, Ddc, Kcnq4, LOC102723899, Mapk1ip1l, Tmco1, Ntrk1, Itgb1, Akr1b1, Xrcc3, Otp, Hacd4, Glce, Trappc5, Snrpd2, Fam184a, F2r, Mcm3,
A4galt, Myl9, Cfd, Il31ra, Vps18, Ghsr, Chrna5, Wnt5a, Slc17a8, Sgcz, Chrdl1, Slc22a6, Tfpi, Rtp2, Vash2, Ppp1r3d, C17ORF98, Pkd1l2, Pitx2, Slc6a12, Ints8, Slc18a2, Ahctf1, Ret, Chrnb3,
Cmklr1, Cbln4, Ms4a13, Or52h1, Mgam, Lrrc55, Pcdhb3, Cfb, Gls, Nol7, Tnip3, Rab9, Frmd4a, ZNF804B, Lpcat3, Glra3, Foxa2, Zdhhc11, Ifit1, Chrna1, Slc10a4, Lrrc3b, Tex11, Noto, CSHL1,
Mab21l1, Ctnna1, A1bg, Pnoc, Htr1a, Gch1, Fbn1, Serpini2, Timp3, TAS2R41, Flt3l, Gsc2, Nup210, Ntsr1, Spmap2l, Tbc1d8b, Pax3, Slc46a2, Kcng3, Rit2, Gpr19, C2ORF80, Klf11, Ltbp1, Nupr1,
Slc6a1, Prmt2, Tmtc4, En1, MMP23B, Sdc2, C17ORF80, Nhlh1, Smoc1, Nlrc4, Acmsd, Ywhaq, Dbx1, Myom3, Nhlh2, Gpr65, Crip1, Fign, Dusp22, Pbx3, Igsf10, Adgrv1, Sell, Haus6, Fam169a,
P2ry13, Klhl1, Gabrp, Nup155, Iqub, Or4d5, Arid1b, Pgc, Ntf3, Dnai4, Adamtsl1, Foxa1, Abat, Il7r, Aida, Nsun3, Egfr, Btk, Chrm5, Ddah1, Hhat, Ghr, Cyp17a1, Ropn1l, Avpr1a,
Tm4sf20, Plb1, Mrc1, Slc16a3, Itih5, Sardh, Ankrd6, Krt84, C19ORF24, Usp42, Vim, Use1, Gfap, Cdhr2, Ebpl, Kansl1l, Ap3s2, Aqp4, Rrh, Iqcj, Casr, Krtcap2, Cadps2, Nsun4, Pfas,
Idh1, Vapb, Srfbp1, Crisp1, Dcc, Cnr2, Fcgr2b, Dnaaf19, Cacybp, Kank4, Wfdc1, Ebf1, Ascl1, Kctd21, Aldh1a1, Kbtbd2, Il13ra1, Cryba2, Rln1, Fzd2, Chrna2, Prr5l, Crebzf, Dcstamp, Mc3r,
Fah, Hmgcs2, Ankk1, Glrx2, Mustn1, Ptpru, Fgf3, Ptger1, Ebf2, Lpl, Cacng4, Cfap251, Agmo, Glra2, Cr2, Pnpla2, Lrch1, Irx3, Syce3, Tspan8, Rgn, Slc25a13, Bbs4, Shisa6, Mboat1,
Bet1, Snapc1, Cd69, Slc15a3, Edem1, Palb2, Art5, Slc39a4, Serpina10, Apba1, Twist2, Ntn1, Rnf152, Itgam, Get1, Ctxn2, Mpped2, Colgalt1, Pax7, Pcdhga2, Izumo1, Cish, Ppm1n, Drd2, Grp,
Cntln, Scg2, Slc6a4, Timcc, Arl10, Slc25a43, C3ORF67, Mylk, Nenf, Amigo3, Serpina11, Dph2, Slc6a3, Ankrd34b, Gfra1, Tacr3, Chrnb2, Epcam, Lctl, Crispld2, Dhtkd1, Pate2, Cmbl, Fgd6, Cacna2d2,
Gpr22

Down-regulated or lower (300):
Tbc1d22b, C1ORF111, Arf4, Stk38l, Noc4l, Tmem102, Rbp2, Ccdc159, Cox18, Npm2, Adgrd1, Jazf1, Llph, Or52b4, Obscn, Rccd1, Ca11, G0s2, Prkd3, C10ORF107, Rasa3, Hars2, Glb1l2, Rnf126, Cwc27,
Tbxa2r, Tada3, Arl5b, C4ORF17, Rabgef1, Tnfsf8, Dda1, Tomm40, Dmrtc2, Mtr, Cxcr6, C20ORF24, Lmnb1, Fbxl20, Rasl11b, Izumo1r, Mapk15, Kcns2, Upk2, Ace2, Sox30, Rab4b, Nt5dc2, Hc, Mtmr3,
Sdhaf2, Clip1, Eya2, Klhl12, Atl2, Zfp775, Heg1, B3gnt5, C1ORF112, Scyl3, Awat1, Wwc2, Abcc10, Tprg1, Ooep, Hhipl1, Ddhd2, Cenpk, Crebbp, Lvrn, C3ORF62, Psmd6, Sun3, Git1, Adam21,
Lrrc1, Pik3cb, C1ORF106, Neurod2, Xpo5, Foxr2, Cyth2, Pus3, Hif1an, Ska1, Sntb2, Ca7, Sf3b5, Taf3, Ndufb3, Sfmbt1, Kif26a, Taf1c, Gdnf, Pla2g4f, Rab40b, Uba1, Sost, Or52j3, C17ORF50,
Ormdl2, Galk2, C9ORF173, Mlec, Slc17a7, Scamp2, Rprd2, Vps45, Dhrs7b, Prpf4b, Spp2, Slc26a9, Msc, Erp27, Lcn8, Mrpl41, C1ORF210, Tmem120a, Zfp93, Prelid3a, Raly, ZNF606, Slc7a14, Tsga13, C17ORF104,
Myo1f, Irag2, Klf8, Ambp, Pbx1, Capg, KIAA1324L, Aifm3, Atp23, Pcdhb2, Lpp, Phrf1, Otos, Oxr1, Nat10, Tbl3, Ripk1, Lzts1, Slco5a1, Lbr, ZNF646, Tln2, Polr2e, Tmem215, Txndc12,
Kctd2, Pudp, Ctsw, Etv3, Tbc1d2, LOC646862, Pnck, C11ORF49, Edn2, Sema6b, Lgr4, Ddx46, Dhrs7, KIAA1407, Zdhhc1, ATP5J2-PTCD1, S100a14, Spin4, Nckap1l, Gstcd, Slc10a5, Lactb, Il18rap, Iqcc, Cse1l,
Hira, Gk, C16ORF46, C1ORF234, Etv1, Fxyd4, Slc66a2, Atp4b, Cdhr5, Cstf1, Qtrt2, Itprip, Tmem60, Phospho1, Ap4s1, Sephs1, Csnk2a2, Jam2, Pfkfb1, Gdpd1, Nek3, Jpt2, Hfm1, Jagn1, Tnfaip8l2,
C8a, Trim42, Med9, Fgf9, Mier2, Ceacam1, Rnf20, Zfp287, Angel1, Gpr39, C6ORF201, Rps6ka1, Nfkbiz, Psca, Manbal, Rev1, Mafb, Irs2, Hoxb4, Imp4, Fabp1, Mllt10, Wfdc9, Gpr137c, Carmil1,
Slc29a2, Prokr2, Duox1, Thoc2, Krt34, Acr, Naaladl1, Stoml3, Fbxo31, Vegfc, Gpr63, Wbp11, Or5ar1, Spz1, Katnip, Por, Hacl1, Insm1, Nudt22, Ddx28, Glmn, Slc39a2, Bud23, Drc5, Smyd4,
Zfp106, Cdc42se1, Robo3, Gpbp1l1, Treh, Lrrk1, Prrg2, Sephs2, Il13, Stac, Hey2, Odad3, Bag4, Zgpat, C1ORF123, Pinx1, Zfp800, Yrdc, Tbp, Zfp638, Yju2b, Pkp3, Mapk14, Apba2, Zdhhc18,
Tmco6, Prkd2, Ppil4, Scmh1, Odad2, Sdr9c7, Plch2, Gtf2a1, Slc12a9, Lcmt2, Pdzd8, Dexi, Wdr82, C20ORF194, Txnl4a, Thap12, ZNF469, Mdga2, Crtc1, Dixdc1, Ccdc9, Tomm34, Pebp4, Oas3, Unc13d
